Organism: Mus musculus
Source: MSigDB 2026.2.Mm, GO biological process

Members (11):
Ada, Adal, Enpp4, Gda, Nudt1, Pnp, Pnp2, Uox, Urad, Urah, Xdh

Gene set: GOBP_PURINE_NUCLEOSIDE_CATABOLIC_PROCESS
purine nucleoside catabolic process
Exact source: GO:0006152
